Cell type: Lymphatic endothelial cell, Blood vessel
Species: Mus musculus
Database: CellMarker 2.0
Cell Ontology: CL:0002138
Papers: Author Correction: Single-cell profiling reveals heterogeneity and functional patterning of GPCR expression in the vascular system. Nature communications 2019 (PMID 30923344)
Tissue: Blood vessel
Condition: normal

Marker genes (1):
- Lyve1 (lymphatic vessel endothelial hyaluronan receptor 1): experiment (PMID 30923344)
